RNA-binding protein and cell line: KHSRP K562 (part 2 of 2)
Species: Homo sapiens
Database: ENCODE eCLIP, as collected in the RBP Gene Set Collection v1.0
Content: genes whose RNA carries reproducible eCLIP peaks of the protein in the named cell line

Bound RNAs, continued:
TTC17, N4BP2L2, CCDC6, SRSF2, MRPS28, ENPP3, OTUD4, IPO7, N4BP1, MICU1, RCOR3, ID2, UBQLN1, TSPAN13, DNAAF5, THAP9-AS1, CEP295, MELK, WASF2, FBXO38, TMEM87A, PLEKHF2, EDC3, METTL3, KCMF1,
UBAP1, TRPV2, ZNF493, NVL, EIF5B, STXBP4, PRKCQ, NSF, IMMT, PHLPP1, TMEM135, ZNF618, FBXL5, ZRANB3, MINDY3, ORC1, ZBED6, CMTR1, MYO1D, GPR158, SUGT1, NBEAL1, L3HYPDH, SCAF8, RABGAP1L,
REEP3, MGME1, TXNRD2, YME1L1, CANX, PIK3R4, PSMD5, STX2, SRRM2, ST20-MTHFS, DNAJB11, OSBPL6, TXNDC5, CPSF7, SLC30A6, SNRNP27, HCG18, POLK, C1orf174, ADK, TSNAX-DISC1, RPSA2, GART, DCTN6, ASAP1,
GOLM2, DPM1, MFSD1, PIGN, HPS5, REST, CEPT1, VCL, MPZL1, PKP4, DENND4C, MDC1, NDUFAF5, CPEB2, ANKRD28, TMEM38B, CHORDC1, TVP23C, PPARGC1B, RBM26, PGK1, OXCT1, SRSF3, CEP120, SGO1,
TXNDC11, RPS6, MIRLET7A1HG, RSF1, ZNF567, EIF4E, CALM2, CSPP1, LEPR, KNL1, TMEM50A, MINDY4, NDUFB5, CSNK2A2, GON4L, SYT10, BUB1, PCDH9, CFDP1, PICALM, BZW2, RESF1, SSBP2, PVT1, SMCHD1,
RRN3, SRI, CLCC1, ARID2, SNW1, SAR1A, ICE2, ATP11C, PNPT1, PPP2R5C, MIR15A, TAF4B, NEBL, AKR1C2, SBF2, HECTD1, NSRP1, SMAD3, ZWILCH, OXR1, PHACTR4, TENT4A, DEGS1, SLC44A5, CEP20,
SLC25A12, SDHD, GPR63, SUPT20H, VMP1, URB1, SNORA62, SDHAF4, ZKSCAN5, C14orf119, KPNA4, ASH2L, XRCC5, EHMT2, MIER3, HUWE1, ZBTB20, SSR1, VAMP7, PER3, WEE1, PFDN2, UGP2, SEC24B, REV1,
MCM6, ZNF706, RNF149, ADGRB3, RC3H2, MED13L, CRADD, TRMT10B, ZBTB11, ANXA7, LATS1, IGBP1, CHD4, SS18L1, CKAP2, WDR59, CHAF1A, TTC27, DNAJC3, STAU2, ZNF26, RTN3, MED17, HSD17B12, SAMD4A,
RNF138, NARS2, RERE, ZFYVE16, PSPC1, SELENOF, SREK1, MIR497HG, CAMSAP1, LRIF1, CDCA2, NSD2, MTERF3, CNOT1, MAP4K5, PRKAA1, RPL18, CD164, NET1, SNX3, ANKRD27, COX6C, PSMC1, ANKRD36, PSMC2,
RAPGEF6, SLC12A2-DT, LRRC37A3, GOLGA1, ZNF257, SRSF7, SEC11A, SRPK1, CALCRL-AS1, CLHC1, PRR14L, LINC02109, SSBP3, NUP88, HDAC2, TANK, PSMD11, PKN2, MTA2, TP53BP1, ZNF800, LINC02987, TET1, AGPAT5, SNAP23,
DCAF7, GABRG3, TJP1, NARF, HERC1, FANCB, CHD6, UBE2K, SCML2, ARL5A, ZC3H13, TMCC1, MED13, NPRL3, GPD2, C1QTNF3-AMACR, SPPL3, TRIT1, PSPH, TDRD3, PSEN2, SMG7, SEM1, ACAP2, NOP58,
NELFCD, ZCCHC17, ITCH, SDE2, FUBP1, CDC40, NUBPL, SELENOI, PIGB, LCP1, YEATS4, WDR45B, TTC28, WASHC2C, PRMT2, LRRC40, COA5, PRDX6-AS1, SNX4, PSMD1, NOL9, DENND5A, STK3, RPL31, NDUFA5,
BRD9, CUL2, LINC00879, KCTD9, SEC63, LINC00630, ERH, INTS14, MTDH, CDC42BPA, GRSF1, WASHC5, PIGU, ATF6, SNHG5, CRCP, HNRNPL, CEP350, TAMM41, PKD2L2-DT, DDI2, NUP58, CTCF, GAN, MPHOSPH9,
THRB, DAG1, MRRF, RPS14, YY1AP1, SLC9A5, EDRF1, UBE4A, TPST2, EEF1G, NAA30, CBLB, CAT, CEP43, RRM2, HNRNPH1, RPRD1B, CREB1, BAZ2B, WAC, LINC01194, ZNF680, BACH1, SUMO3, LARS2,
GUF1, AGAP6, PRPF3, CENPL, GATAD2B, ATP9B, RPF2, VEGFA, API5, DNAJC7, SLC35B4, HACL1, PPP4R3B, FAM13A-AS1, ZUP1, ODC1, ATP6V1E1, SYNJ1, CFAP53, STT3B, ST3GAL3, ANKRD42-DT, MIR3171HG, CNOT4, UQCRH,
MANBA, RNF7, OPN3, CMTM6, EIF3A, PDXDC1, EIF4G3, HIVEP1, STRN, RFXAP, ANKS1A, RPAP2, PARD3B, ITGAV, PPIL2, ERLIN1, TLCD4-RWDD3, LDHB, CIZ1, UBR5, DRAM2, DPY30, CA8, DDX21, CEP83,
CLK1, NCOR1, OCIAD1, ARHGEF12, DIS3, POLN, RC3H1, DNAJC21, TGS1, FANCA, TSC22D2, BICD1, TOMM70, CR1L, USP53, GALNT11, AHCYL2, OGDH, BCAP29, NUP54, ZNF726, ZNF420, MIR29B2CHG, ZNF14, ATG4C,
GLS, METTL4, KAT6B, RAB14, SLC38A10, MAST2, TUBGCP4, SCAF4, HNRNPUL2-BSCL2, ITGB1BP1, LARP4, PDHX, CCZ1P1, QSER1, ZFAND1, PMS2, XRN1, ITFG1, EFCAB13-DT, HBP1, ING1, PDHA1, HTT, SNHG21, SLC40A1,
ACTL6A, TAS2R14, SEC23IP, ZBTB44, NAA16, ZNF292, LINC01418, PRELID3B, DDX50, USP10, NDUFS4, TSEN2, LRP6, NSMCE2, NR2C2, AFG2A, GLB1, CHML, CHPT1, NTAQ1, FAM241A, GTSF1, LINC01278, CSDE1, ATP1B3,
ZNF654, ALS2, LRP12, RAP1B, FBXW11, SHPRH, KPNA6, MORF4L1, RAB31, RBBP7, VBP1, BCL2L13, KAT6A, TAS2R20, ZNF708, NPHP3-ACAD11, ELF2, METTL2B, RPA2, ADIPOR2, KTN1, KIF18A, BMP2K, GPSM2, SREK1IP1,
GAR1, H2BC15, ACACA, BMPR1A, AGFG1, SPCS3, CEP76, KRABD4, MIR17HG, MTHFS, CLEC4A, VANGL1, HNRNPU, POLG2, NUMA1, CENPI, ST8SIA6, MTPN, PAXBP1, SPG7, CREBZF, FYTTD1, ABCA8, PLRG1, STARD7,
AKT1, PLK4, TRNT1, NCOA6, TMEM50B, SACM1L, ATG16L1, WDR27, RANBP9, ORC4, LONRF2, AQR, TBX18, TRMT11, DHX8, SART3, MCCC1, NAP1L4, CDCA7, DDX19A, PCMTD1, EIF2AK3, YBX1, PRIMPOL, MAN2A1,
ATP11B, UPF2, OAZ1, FHIT, RNPS1, TET3, ECHDC1, MAP3K2, UBR3, GAB3, NSL1, ALG5, KLHL36, LIAS, FLJ46284, DERL1, EPS15, NAA15, GFM2, POLE, NIPA2, OIP5, EARS2, PSMD7, SETD4,
KIDINS220, CDC25C, NGLY1, OR51B5, TNFAIP8, ZNF567-DT, RBM6, BAZ1B, XPNPEP3, SLC25A3, NR6A1, RBBP4, DSCR4, CYTH3, MCU, FBXO30, ATAD2B, PEX7, SYNCRIP, RBM20, BRIX1, MTFR1, LINC01169, NELFA, MBD5,
TMX3, NETO2, TRAPPC12, AMD1, FEM1C, MAP4K3, LRPPRC, NCAPH, CELF1, PTP4A2, MFHAS1, INTS6L, PSMD6, ZNF611, CHD9, LMTK2, CHMP3, ITGB3BP, CPSF6, AKNAD1, ACTR3B, NUP155, CLCN6, METTL13, ZNF266,
CBX3, VRK2, ZNF138, ZNF213-AS1, WSB1, SKIC8, RPL17, ACCS, PDS5A, DMXL2, CBFA2T2, PWWP3A, MAPKAPK5, NUP107, SESN3, AMBRA1, DNM1L, ANKMY2, TRAPPC8, MRPS30, PPP4R1, PRDX6, CPNE1, USP6NL, CCDC26,
HDHD2, UBQLN2, ARID1A, ZSCAN26, ZCCHC8, DAPK1, TM9SF2, HERC2, TIPRL, LINC02484, APH1B, TMEM164, SCAMP1, ATP5F1A, NFRKB, MCM9, MACROH2A1, TBPL1, UNKL, ERI1, TAB2, UBE2W, PTPRC, NHLRC2, C20orf203,
GNPTAB, PAXIP1, ZNF235, ZMYM1, ZNF367, PDCD4, NUDT21, ZNF595, COPS8, RFX7, ANKRD11, CCNH, WDR11, CBR4, ECT2, FBXL17, ZNF429, CERT1, ATAD1, PJA2, NUCLEOLIN, CEP162, KLHL8, MARCHF6, LUC7L,
PABPN1, HECTD4, XNDC1N-ZNF705EP-ALG1L9P, DAGLB, CASP2, SDHAP2, DENND1A, TXLNG, PRH1, KMT2A, DCAF16, GFM1, RMND5A, HSPA9, DDX18, MAP3K20, SET, TCAIM, PITRM1, ST7-OT4, CFAP251, PDCD10, ZNF566, BAZ1A, BTG3,
ZNF267, WASL, RPSA, PPM1A, WNK1, WDR3, GHITM, MTMR2, YLPM1, PPIA, PHKB, UQCC6, CCT5, MEMO1, ZNF248, ZBTB38, ZNF93, ERP44, LINC01572, MCEE, TM2D1, PBK, PRPF18, MRPL39, COPB1,
TOP2B, STX16, FHIP2A, CCNL1, SPG11, RAB7A, RELN, HIF1AN, TRAF3, MYH10, NOVA1-DT, DNAJB4, FAM91A1, ATG3, POLA1, TOMM6, TAPT1, SCCPDH, LCORL, AFDN, INTS10, TCAF1, HMGN1, USP15, MEGF9,
LINC01608, ITPR1, KHDC4, PIAS2, BMPR2, PPIP5K2, MORC3, LRRC8D, XPO4, NAA25, PCMT1, TWF1, SUMO2, TTF2, CPQ, YJEFN3, VCP, HSPA4, HDAC4, PRRC2B, CBX5, REEP5, PPHLN1, EPRS1, VDAC2,
KLHL20, HSPD1, NAF1, PAN3, ALG8, USP48, HDGFL3, ANKRD10, TRPC4AP, DHX15, ALG13, PRMT3, PRMT7, FCHO2, TOM1L1, NOL4L, MRS2, FEZ2, CGGBP1, HHEX, WDR82, AUH, PA2G4, RALBP1, SAFB2,
OSGIN2, PPP1R15A, DTWD1, DEPDC1, NDUFAF2, TNIK, STRADB, YTHDC2, STK17B, NSD1, DDX5, OFD1, ATP6V1A, NCKAP1, TRAPPC10, ATG14, TMEM87B, PCBP2, TOGARAM1, PCNA, SACK1D, MDM2, CSNK2B, BCL6, WAPL,
MXD1, ZFAS1, ARPC3, SNX2, HIF1A, PANK3, MEAF6, ENTPD1-AS1, PTPRA, ERICH1, CMC2, EIF3M, ATE1, XRN2, TMEM183A, C6orf62, SF3B1, ZNF441, LINC02577, RREB1, IGSF1, PIP5K1B, GTF2F2, TRAPPC2, U2SURP,
EZH1, USP14, TSG101, NHLRC3, RFESD, CPSF3, ZFYVE28, PMS1, BORA, LARS1, GDA, EPC1, MTMR1, PTPN18, TAF11, NUP37, HERC2P3, MBIP, POU2F1, MDH1, ATP6V0A1, CUL5, TXNRD1, RNF24, TMEM131L,
GGA2, LINC02615, SPTLC1, ZNF644, INTS2, UQCC1, ZRANB2, CRLS1, UBAP2, PARN, TNRC6A, SPOPL, KMT2E, TRPS1, DDHD2, CACYBP, ADAM17, KCTD20, ACSM3, DYNC1I2, SLC11A2, CLK4, MAP2K4, EFR3A, GYPB,
CDC45, GTPBP10, THAP9, ARID1B, BTBD7, NUP205, ZNF260, UBE2V2, RASA2, ABL1, UFD1, FLVCR1, TRNAU1AP, KPNB1, GDAP2, COPS5, DDX31, KANSL1, PALS2, GEN1, FRA10AC1, ZNF638, CCT8, HNRNPF, ZNF280D,
HMGN3, VPS37C, TFB1M, EIF4B, PHTF2, NECAP1, LIN7C, ARB2A, KATNBL1, ASB3, BRCA1, CALM3, DSTYK, SRSF1, CTNNAL1, ATG7, DDX55, PLEKHA5, SLC16A1, DYNC1LI1, RAB10, SNX5, GOLGA4, BAG3, IGF2R,
ATG10, DHDDS, NAA35, CDC123, SPIRE1, WDR33, CCSER2, LINC01029, IMPA1, SMC4, SLC19A1, LINC01446, LAPTM4B, FBXO11, THUMPD2, C5orf22, ATP2B1, ZFX, ZNF136, MAPK6, KSR1, FOXO3, BMS1P20, RPLP0, KIF5B,
VAT1, UBE2R2, SLC30A9, MKI67, ZNF451, PIK3CB, HSPE1-MOB4, GEMIN5, PCNX4, DCAF13, DGCR8, PRKCA, ZBED5, SRFBP1, ZNF254, LINC01087, OAT, CTB-1I21.1, AK2, MED23, TSLIG3A, CDC50A, RNF146, LINC01748, KIF1B,
DYRK1A, B3GALT1-AS1, INTS6, PRRC1, ZC3H14, ELP4, RMP64, XPC, PTCH1, GPR135, PRKACB, TBCD, RDX, SMARCE1, UBR1, EFCAB11, KDM1B, LIN54, PLEKHB2, ZDHHC11, DIAPH1, RABGGTB, SDHB, STXBP3, ERO1A,
TTL, SCAF11, NKAPP1, TULP4, LIN28B, DLGAP5, TYW3, PAK6, RBBP6, MAPK14, DARS1, ZDHHC7, PDK1, LINC02864, PREP, PPM1B, VPS45, PRPF19, GK5, WDFY1, USP33, SOCS5, TMEM161B-DT, HSP90AA1, CWC15,
LINC02476, RNF103, CDC42SE2, VMA21, KRAS, URI1, GSPT1, CEP104, UGGT2, NAPB, HNRNPA3, NPAT, TRAPPC11, LINC00470, ELP1, TM9SF5P, ELOVL6, RAD54L2, TMEM106C, ELP2, RHOBTB3, TFRC, ZNF124, MSI2, QRSL1,
CWC27, PCGF5, DHX16, LINC00200, SCFD1, ARFIP1, SAMTOR, UBAC2, ABHD13, FAM117A, RAD51C, FAM135A, MAFG, JADE1, CCSAP, MRPS16, CUL4B, C9orf85P2, DCUN1D2, SEC14L1, IPO9, ZNF83, FAM204A, DDX46, RCOR1,
PRIM2, NLK, SLC25A13, FANCM, USP24, RLIM, GSR, EPC2, PHF14, CARS2, WRAP73, CTBP2, TADA1, RWDD3, BTAF1, HAT1, MSMO1, ALG2, BLMH, KIN, CSNK2A1, DCUN1D1, KIF15, CCT3, ABCC4,
SLC6A6, NUDT12, RICTOR, VTA1, MAD2L1BP, ZNF175, AGL, INMT-MINDY4, DHX30, CLPX, TPP2, MRPL22, ACSL4, PHC3, SAT1, CCT4, BTRC, TALDO1, GTF2E2, POLR3G, ZNF224, LNPK, TMEM167A, ADSL, KRABD5,
RABGAP1, SLC38A2, SCYL2, ARID4B, LINC03006, SYCP2L, PTCD3, TLK1, METTL14, EHBP1, EFHC1, EP400, KDM6A, AURKA, MAP3K4, TRAM1, DUSP22, AZI2, VCF1, LINC00923, SMC5, CNOT10, DYNC2I1, NUF2, ABHD5,
ZFC3H1, SPTLC2, MKLN1, DTL, ISCA1, THOC1, FAM120A, KDM3B, RO60, HNRNPR, HOXB8, UBE2H, UBN2, ARL14EP, RPAP3, CAPRIN1, NSUN2, MIR4435-2HG, TUBGCP3, HSPH1, TOP6BL, FAR1, CEP95, NCAPG, KPNA2,
ANKHD1, CYTH1, AIG1, MTFR2, PPP2R2A, HPRT1, TPTE2P2, ARHGAP22, JPT2, VPS36, PPM1F, ARFGEF1, TRIM27, BTBD1, FMC1-LUC7L2, ANKRD36B, MTBP, IQGAP2, STK4, NOL8, FNIP1, NOP56, RNF157, DNAJC8, PPID,
C8orf76, ANKRD36C, CCDC88A, ERCC8, GABPA, CAB39, AMFR, ICE1, RFX3, CALU, RTCB, SUSD1, GSE1, RAP1GDS1, PHTF1, SCHLAP1, SERINC1, SEPSECS, IDE, APTR, GDI2, PCNT, STX6, BCAT1, GPHN,
MCCC2, SLC25A16, MAPKAP1, PSME3IP1, MIRLET7F1, ACSL1, GNL2, TTC21B, PDE3B, PASK, FBXL20, DNAJA1, ANAPC5, ZNF407, QTMAN, C8orf88, PTP4A1, ZNF74, LINC01088, ERGIC3, SKIC3, SAMHD1, BRAF, SRSF10, STAG2,
TCERG1, FBXL4, TBC1D14, KDM5B, CHEK1, CPOX, CHTOP, SCN9A, EXOSC7, KIF20B, DONSON, GAPVD1, ZMPSTE24, ORC2, ZBTB43, VKORC1L1, NBAS, SAMSN1, HSDL1, ESF1, ATF7IP, LINC02506, CKAP5, DDX52, ACTR3C,
ARHGAP12, CDC7, TARBP1, CD55, CMPK1, CAAP1, SFXN4, ERBIN, PREPL, NDUFAF6, GCLM, DYM, TPT1, RPS6KC1, HBG2, EZH2, LINC01905, POM121, PTEN, R3HDM2, PSMG2, ETAA1, NT5DC1, FANCI, TBCCD1,
SLC37A3, GPATCH2L, C22orf39, EPM2AIP1, RHOT1, RNF14, MTX2, URGCP-MRPS24, RNF103-CHMP3, NPHP3, MTO1, MRPS27, TIMM17A, ANGEL2, SF3B2, RAP2A, CRPPA-AS1, SCAP, RIOK3, ASCC3, SKA1, ASMTL, PUM2, PNISR, RSL1D1,
ZNRF2, TFPI, ZNF92, PRKDC, MACC1, NALF1, BRD1, ANXA1, ZNF37A, GNB4, SMG1, RB1CC1, PARPBP, MTHFD1L, EXOC6, CLEC2D, BLTP3A, TIMM23B-AGAP6, PNN, CCAR2, SRSF11, ENTPD4, POP1, UBR2, VPS26A,
CAPZA2, LEF1, POLR3K, UBP1, ARL6IP1, DHX36, MLLT10, ERMARD, LPIN1, INTS4, NIPBL, MEF2A, GBE1, ZNF121, ZNF271P, CXXC5, ZNF621, PABPC4, ANLN, RPS6KB1, CEP85L, E2F3, GOLPH3, PCCA, WDHD1,
TUBD1, RPS3A, PPP2CB, USP40, ZFAND3, AGAP1, TARS1, MRFAP1L2, TANC2, ASB7, RUNX1, FAM133B, CUL4A, CHST11, ARHGEF10, MEF2C, SEPTIN7P14, HNRNPLL, AMY2B, MYO18B, ATG5, MAP2K5, ZNF148, ZNF91, INTS8,
ADNP, ADAM9, HAUS3, CCDC138, ZMYND8, SNORD22, GSTCD, KCNJ6, MFSD8, NBN, UBE2E1, BROX, HERC4, STX16-NPEPL1, KMT2E-AS1, NUP188, PIK3CA, IST1, BMS1P4-AGAP5, IWS1, UPF3B, SAAL1, ADAT2, TP53BP2, NF1,
SLC19A2, RBM22, TRPM7, XIST, FIP1L1, VPS29, CDCA8, SNORA29, BUB1B-PAK6, ADD3, CNOT2, ZDHHC14, NR2C1, ZNF280C, XRCC4, HBS1L, TPX2, EDEM3, AGO3, KIAA0319L, ZPR1, NAPEPLD, IK, ZNF587B, GYPA,
RELCH, NCOA1, HMGXB3, RBPJ, HIBCH, SEPTIN7P11, SUPV3L1, NIFK, ACTR2, JAK2, MBTD1, CEP78, CIRSR, YOD1, LINC03009, YBX3, SPIN4, ZNF891, ZNF609, RHAG, RPL34, NUP153, QKI, SRP9, PRPF8,
ZNF107, CDC5L, TBC1D15, RNF10, ISY1, SLC25A17, CEP70, LGR4, FSBP, SETX, UBE2D3, TEX14, SNHG1, SKA2, IARS2, REV3L, NME7, TMEM91, DDB1, POLH, ZNF736, ATP2A2, LINC00355, VAPA, XNDC1N,
ZNF251, UBE2G1, GAB1, XIAP, ANKRD12, UHRF2, NUSAP1, UBB, DLEU1, RNF38, EIF3H, COPA, HYCC2, MAPRE2, FAM184A, LSM8, DHX9, CFAP20DC, ADH5, KLF6, NPIPB14P, TMED7-TICAM2, ACSL3, TTK, EIF2B1,
SEPTIN7P13, REL, ZKSCAN8, COX7B, BCL2L11, ARHGAP11A, PSMA1, TRIM37, RBFOX2, DUSP12, TASOR, HELLS, LINC00174, FBXO5, XBP1, CCDC50, LSM5, ACBD6, HEPH, ZDHHC13, MTCL1, DNAJB6, ZNF639, RBM14-RBM4, N4BP2,
USP9X, ATF7IP2, MTR, PPP1R21, MIR16-1, CNOT6, MTMR3, ZNF273, WRNIP1, CLIC2, PRKRA, RAB5A, NUTM2A-AS1, KIF4A, SLMAP, SAP130, MGC4859, PSMD13, CRY1, RBM25, TRIM33, TAF2, LDAH, SMYD3, ZNF675,
GS1-600G8.3, GALNT12, TMEM65, BDP1, CDK7, DNMT3B, TATDN2, MDN1, TYMS, REXO5, CYBRD1, HOMER1, GNPAT, SIRT7, NDFIP2, PTH2R, POTEE, TSC2, SUCLG1, RAB3GAP1, PIAS1, ZNF738, FUT8, TSEN15, CD2AP,
FBXL13, SIK2, SNHG3, CCNG2, UFM1, ZNF430, VWA8, FKBP5, BLZF1, RING1, LINC01524, YEATS2, DNAJB14, RNF182, EIF2A, MMS22L, PUDP, LINC02573, AP3B1, GNA13, UPF1, TMEM64, CIP2A, MIER1, SFPQ,
MAP2K1, KDM3A, PDXDC2P, PAQR8, C2orf69, EPB41L2, FH, PDCD6IP, GYPE, HNRNPM, RPL36A-HNRNPH2, ZC3HAV1, RAB30-DT, NMD3, MALAT1, PIGW, GALC, CENATAC, TAF3, HMMR, CWC22, RFC5, CEP250, ZNF280B, TSFM,
FPGT-TNNI3K, CNIH3, RNA5SP450, HSP90AB1, SLC35D1, TTC1, PTTG1IP, CLASP1, REXO2, CAVIN2-AS1, ZNF496, ATP11A, SMC2, POT1, ARL13B, ZNF317, PRPF38A, MYB, HMG20A, MARCHF5, ANTXR2, MAN2A2, P4HA1, SLC25A36, TPD52L1,
WDR76, TPR, BCL2L2-PABPN1, SCAND3, TBC1D31, INVS, AGO1, ATP5MF-PTCD1, MROH1, LARP1B, RANBP2, FNDC3B, NUP43, POLDIP3, SUCO, ARHGAP19, VPS54, ZNF718, UBE3C, RILPL1, RAD23B, GOSR1, GTF2H2C, TSN, TRAK2,
LDHA, ZNF391, RARS1, HIGD1A, VIRMA, RNF2, PGM3, USP1, HNRNPC, CEP170, TACC1, VPS26C, RABEP1, TRIM13, RPL11, PSMA5, GALNT5, CBL, METTL15, LEPROTL1, BCLAF1, LCLAT1, SLC12A2, RAD18, UBE2Q2P1,
NRAS, RUFY2, ZNF432, GLO1, CPEB4, TNFRSF10A, TMEM33, ZNF195, WDR75, PHF3, ITGB1, RPS27L, KIF9-AS1, RPS20, MAP3K7, GLMN, ZDHHC20, HOOK3, SUPT3H, VGLL4, AKAP10, NT5DC3, MND1, ATP7B, CTTN,
GFPT1, ATF2, GOLT1B, KIFC3, SRRM1, NUP133, SPAG5, SNX6, AFF4, CROCC, PSME4, JMJD1C, YWHAZ, HADHB, ZBTB35, CHEK2, IVNS1ABP, GALK2, E2F5, STXBP5, SEPTIN8, GINM1, SMS, SFMBT2, MBD2,
HEATR5B, DNAJC2, CUL1, MAN1A1, PSAP, SIAH1, PUM3, MAP3K1, GRK3, ZNF714, CEP192, PTK2, CCDC18-AS1, MRPS5, ANKRD18DP, SNX9, STRIP1, RBM17, MICOS10, CD46, SKA3, TRIM59, AHSA2P, ERCC6L2, HNRNPA2B1,
ARID4A, PPIE, FBXO3, NUDT3, ORC3, SNRPC, NUMB, TMEM107, ANKZF1, KDM5A, KIAA1328, CTNNA1, MON2, FYRD1, AKAP11
